Transcription factor: HOXB3 (homeobox B3)
Species: Homo sapiens
Database: ChEA3 tissue library, urinary
Content: genes co-expressed with the factor in samples of this tissue

Co-expressed genes (300):
HOXB6, HOXB4, HOXB5, SLC35E2B, PAX2, TSPOAP1, IFT140, GABBR1, LUC7L, ZNF135, MZF1, RBM5, HOXA3, NOL4L, CCNL2, NPIPA1, AC009336.19, TSC2, SH2B1, TTC28, CRTC1, CPAMD8, HOXD4, ADCY6, HOXD10,
GOLGA6L9, EVL, WASH2P, PACS2, NUMA1, IP6K2, AHSA2P, GTF2IRD2B, AUTS2, TTLL3, LENG8, CROCC, TMEM198B, EFS, MLLT6, SYNGAP1, NR2F2, UNCX, INTS3, RBM6, NPIPB5, BAHCC1, PLXNB1, NISCH, CHKB,
COL9A2, CDK10, REC8, TRIL, NR2F1, HOXD9, KLHL14, HOXA5, RERE, PRDM11, DCAF5, GPR173, HEXD, NNAT, FBN3, ZNF827, ITM2C, HOXD3, ATAT1, WT1, EBF4, MATCAP1, SGSM2, KAT6B, PLEKHG4B,
COL9A1, STK36, ABCD4, DOC2B, CNTFR, ZNF84, RTL5, SIX5, GIGYF1, NCAM1, ZNF662, EYA1, ZNF423, ZNF248, UNC5B, SIN3B, ZNF618, COL26A1, SH3GLB2, CDH20, ZSCAN18, TMEM178A, DNMT3A, ITGA8, ZSCAN1,
ACIN1, RP11-1212A22.4, FAM193B, SRSF6, CACNA1H, SMO, ST8SIA2, TRIM45, PABPC1L, RIMBP2, SSBP3, POGZ, ZNF266, SPPL2B, ITFG2, HOXB8, HDAC7, CACNB3, KIF26B, GTF2IP1, ZNF439, FHIP2B, TIA1, B4GALNT4, PCGF3,
UNC5C, PLEKHG2, SRRM2, RGL2, BCL7A, SHC2, FRMD4A, ANO8, RSRP1, RHPN1, ZNF385C, MEOX1, HOXA2, HIP1R, AC138969.4, CYTH2, HOXC4, TMEM8B, HOXC10, SIX2, RP11-57G22.1, DENND6B, ECEL1, GOLGA8A, SLC25A29,
ARHGAP33, CRAMP1, TRPM5, ATN1, KCNC3, PLEKHH1, ARGLU1, ZBTB46, RP11-347C12.1, GTF2IRD1, C20orf96, DTX3, MAPK8IP3, PNISR, PLEKHG1, PATZ1, RP11-231C14.4, PLPPR3, MEIS1, MMP23B, FOXC2, PABPN1, STOX2, MSI1, CEP95,
MIB2, CASP9, ZNF251, KDM2B, TENM4, PTOV1, WDR6, TRIB2, ZNF10, ZNF211, GOLGA8B, ZNF516, CHRNA7, PCDHGC3, PLA2G4B, ECHDC2, CCT6A3P, LUC7L3, PILRB, MAU2, MYO15B, AKAP8L, HOXC5, HOXC6, MBD6,
GTF2I, ROR2, JMJD7-PLA2G4B, UNK, UPF3A, MAN2C1, SALL1, PCED1A, OBSCN, FGF17, C1QTNF3, MEX3A, TRABD2B, PAX8, GOLGA2P7, ZNF671, TEAD2, NREP, SLIT1, NAIP, WASF3, ZNF558, ZNF785, NYNRIN, TNFRSF25,
TMEM100, TAF1C, PIANP, SUGP2, AP1G2, DLG4, MDK, FGFR2, PKDCC, CCDC88C, HOXD11, RRP7BP, BMF, ARHGEF17, MCF2L, BCL9, TRIM17, PTK7, CDH24, MSI2, EMID1, HOXB2, BCAM, ZNF362, L3MBTL1,
PCBP4, ZBED5, GRIK5, CDRT4, KB-1269D1.8, AGAP4, CSAD, SMAD6, BMPER, AP000347.2, NOVA1, RP11-524C21.1, RALGPS1, PRR36, CCDC154, NEO1, ZNF316, PARP6, FAM219B, ABCA2, ZBED3, ZNF467, GGA1, LYPD1, KNDC1,
SMARCD3, ROBO2, SNRNP70, RP11-206L10.2, SLC27A1, MAGED4B, TEN1-CDK3, DACH1, LRRC4B, CDK5RAP3, COL13A1, RP11-974F13.5, YJU2B, TP53BP1, NXF1, ZNF334, DGKK, SYTL2, ARSD, ELAVL4, ALDH1A2, NPIPA7, IPO5P1, ZNF517, FNBP4
